endosperm development
Arabidopsis thaliana, Gene Ontology annotations

The process whose specific outcome is the progression of the endosperm over time, from its formation to the mature structure. The endosperm is formed during fertilization and provides nutrients to the developing embryo.

Identifier: GO:0009960
Parent terms: is a developmental process involved in reproduction; is a plant gross anatomical part developmental process; part of seed development
Aspect: biological process
Evidence codes: IBA biological aspect of ancestor; IEA electronic annotation; IEP expression pattern; IGI genetic interaction; IMP mutant phenotype

Genes annotated directly (35):
- ABCA10 (ABC2 homolog 14): acts upstream of or within, IMP PMID:35166840
- AGL62 (AGAMOUS-like 62): acts upstream of or within, IMP PMID:18334668 | involved in, IGI with AT5G46950 PMID:34991468
- AT1G32585 (VQ motif-containing protein-like protein): involved in, IBA
- AT1G32610 (hydroxyproline-rich glycoprotein family protein): involved in, IBA
- AT3G02610 (plant stearoyl-acyl-carrier desaturase family protein): acts upstream of or within, IMP PMID:27681170
- AT4G11940 (uncharacterized protein): acts upstream of or within, IGI with MEA, JASON, UVI4-LIKE PMID:24012484
- AT5G16230 (Plant stearoyl-acyl-carrier-protein desaturase family protein): acts upstream of or within, IMP PMID:27681170
- AT5G46780 (VQ motif-containing protein): involved in, IBA
- AT5G46950 (Plant invertase/pectin methylesterase inhibitor superfamily protein): involved in, IGI with AGL62 PMID:34991468
- EDE1 (ENDOSPERM DEFECTIVE protein (DUF566)): acts upstream of or within, IMP PMID:19151224
- emb1796 (Pentatricopeptide repeat (PPR) superfamily protein): acts upstream of or within, IMP PMID:28095407
- ESP: acts upstream of or within, IMP PMID:16582011
- Fh5 (formin homology5): acts upstream of or within, IMP PMID:15765105
- GLY3 (glyoxalase II 3): acts upstream of or within, IMP PMID:22786886
- ICE1 (basic helix-loop-helix (bHLH) DNA-binding superfamily protein): acts upstream of or within, IGI with RGE1 PMID:30570804
- IKU1 (VQ motif-containing protein): acts upstream of or within, IMP PMID:12692325; IMP PMID:20545893 | involved in, IBA
- IKU2 (Leucine-rich repeat protein kinase family protein): acts upstream of or within, IMP PMID:12692325
- MEE39 (Leucine-rich repeat protein kinase family protein): involved in, IMP PMID:15634699
- MYB115 (myb domain protein 115): acts upstream of or within, IGI with MYB118 PMID:27681170
- MYB118 (myb domain protein 118): acts upstream of or within, IGI with MYB115 PMID:27681170
- pBRP2 (Cyclin-like family protein): acts upstream of or within, IMP PMID:21390310
- RBR1 (retinoblastoma-related 1): acts upstream of negative effect, IMP PMID:15201912
- RGE1 (basic helix-loop-helix (bHLH) DNA-binding superfamily protein): acts upstream of or within, IGI with ICE1 PMID:30570804 | involved in, IEA
- RGTB1 (RAB geranylgeranyl transferase beta subunit 1): acts upstream of or within, IMP PMID:34360673
- SHB1 (EXS (ERD1/XPR1/SYG1) family protein): acts upstream of or within, IMP PMID:19141706
- TAF13 (TBP-associated factor 13): acts upstream of or within, IMP PMID:23506837
- TFIIB (transcription factor IIB): acts upstream of or within, IMP PMID:23547107
- TTL: acts upstream of or within, IMP PMID:22991160
- TTN5 (ADP-ribosylation factor family protein): acts upstream of or within, IMP PMID:10948257
- TTN9 (titan9): acts upstream of or within, IMP PMID:11788751
- UBC8 (ubiquitin conjugating enzyme 8): acts upstream of or within, IEP PMID:21914649
- UVI4 (uv-b-insensitive 4): involved in, IMP PMID:22167058
- UVI4-LIKE (UV-B-insensitive 4-like protein): involved in, IMP PMID:22167058
- WDR55 (transducin family protein / WD-40 repeat family protein): acts upstream of or within, IMP PMID:22447688
- WRKY10 (WRKY DNA-binding protein 10): acts upstream of or within, IMP PMID:16293693

Shown not to apply (1):
- DEK1 (calpain-type cysteine protease family): involved in, IMP PMID:15647902
